# GOBP_TACHYKININ_RECEPTOR_SIGNALING_PATHWAY

Organism: Mus musculus
Source: MSigDB 2026.2.Mm, GO biological process

tachykinin receptor signaling pathway

Members (9):
- Gnaq (guanine nucleotide binding protein, alpha q polypeptide)
- Grk2 (G protein-coupled receptor kinase 2)
- Grk5 (G protein-coupled receptor kinase 5)
- Tac1 (tachykinin 1)
- Tac2 (tachykinin 2)
- Tac4 (tachykinin 4)
- Tacr1 (tachykinin receptor 1)
- Tacr2 (tachykinin receptor 2)
- Tacr3 (tachykinin receptor 3)

Exact source: GO:0007217
